Organism: Homo sapiens
Source: Enrichr library PFOCR Pathways 2023
Set type: genes read from a pathway figure of a published paper
Resource: https://pfocr.wikipathways.org/

Genes (17):
TLR7, TLR6, TLR5, TIRAP, TBK1, IRAK4, TLR9, TAB2, TLR1, TLR4, TAB1, TLR2, TRAF6, MYD88, TRAF3, IRF7, IRF3

Gene set: PMC4267164 F1
Study: PMC4267164
